GO term: nitrogen utilization
Species: Gallus gallus
Database: Gene Ontology annotations
Description: A series of processes that forms an integrated mechanism by which a cell or an organism detects the depletion of primary nitrogen source, usually ammonia, and then activates genes to scavenge the last traces of the primary nitrogen source and to transport and metabolize alternative nitrogen sources. The utilization process begins when the cell or organism detects nitrogen levels, includes the activation of genes whose products detect, transport or metabolize nitrogen-containing substances, and ends when nitrogen is incorporated into the cell or organism's metabolism.
Identifier: GO:0019740
Parent terms: is a response to nutrient levels; is a intracellular nitrogen homeostasis
Aspect: biological process
Evidence codes: IBA biological aspect of ancestor

Shown not to apply (1):
- LGSN (lengsin, lens protein with glutamine synthetase domain): involved in, IBA
